microRNA set: blood vessel development
Species: Homo sapiens
Database: miEAA, miRPathDB GO Biological process mature

microRNAs (92):
- hsa-miR-34a-5p
- hsa-miR-892b
- hsa-miR-4667-5p
- hsa-miR-381-3p
- hsa-miR-29a-3p
- hsa-miR-101-3p
- hsa-miR-29b-1-5p
- hsa-miR-199b-5p
- hsa-miR-30c-5p
- hsa-miR-107
- hsa-miR-203a-3p
- hsa-miR-4700-5p
- hsa-miR-223-3p
- hsa-miR-509-5p
- hsa-miR-199a-3p
- hsa-miR-199a-5p
- hsa-miR-31-3p
- hsa-miR-124-3p
- hsa-miR-155-5p
- hsa-miR-1471
- hsa-miR-221-3p
- hsa-miR-185-5p
- hsa-miR-196a-5p
- hsa-miR-200a-3p
- hsa-miR-206
- hsa-miR-1255a
- hsa-let-7a-5p
- hsa-miR-98-5p
- hsa-miR-148b-3p
- hsa-miR-181a-5p
- hsa-miR-296-5p
- hsa-miR-29c-3p
- hsa-miR-429
- hsa-miR-30a-5p
- hsa-miR-18a-5p
- hsa-miR-422a
- hsa-miR-106a-5p
- hsa-miR-184
- hsa-miR-200c-3p
- hsa-miR-125b-5p
- hsa-miR-96-5p
- hsa-miR-8089
- hsa-miR-4418
- hsa-miR-212-3p
- hsa-miR-214-3p
- hsa-miR-205-5p
- hsa-miR-152-3p
- hsa-miR-300
- hsa-miR-451a
- hsa-miR-133b
- hsa-miR-141-3p
- hsa-miR-125a-5p
- hsa-miR-145-5p
- hsa-miR-335-5p
- hsa-miR-133a-3p
- hsa-miR-143-3p
- hsa-miR-155-3p
- hsa-miR-92a-1-5p
- hsa-miR-210-3p
- hsa-miR-19a-3p
- hsa-miR-21-5p
- hsa-miR-146a-5p
- hsa-miR-495-3p
- hsa-miR-138-5p
- hsa-miR-30a-3p
- hsa-miR-1255b-5p
- hsa-miR-135b-5p
- hsa-miR-200b-3p
- hsa-miR-326
- hsa-miR-144-3p
- hsa-miR-130a-3p
- hsa-miR-9-5p
- hsa-miR-126-3p
- hsa-miR-196b-5p
- hsa-miR-29b-3p
- hsa-miR-128-3p
- hsa-miR-218-5p
- hsa-let-7c-5p
- hsa-miR-140-5p
- hsa-miR-4666a-3p
- hsa-miR-19b-3p
- hsa-miR-203a-5p
- hsa-miR-1277-3p
- hsa-miR-26a-5p
- hsa-miR-204-5p
- hsa-miR-132-3p
- hsa-miR-27b-3p
- hsa-miR-30b-5p
- hsa-miR-27a-3p
- hsa-miR-509-3-5p
- hsa-miR-148a-3p
- hsa-miR-22-3p
